Organism: Homo sapiens
Source: ChEA3 tissue library, prostate
Content: genes co-expressed with the factor in samples of this tissue

Co-expressed genes (300):
NSD1, MTCL2, PRRC2B, DIDO1, ZC3H4, MYH10, KIF3B, ZFP41, VAPB, SMARCA4, HCFC1, ZNF318, RXRA, PRRC2A, PLCB4, PRR12, HUWE1, BCOR, MAVS, EVC, PHF20, MAST3, CRTC1, ADARB1, STK35,
ADNP, TRERF1, PTPRS, TRRAP, HIP1, CDK12, ARHGAP35, DENND1A, PCNT, ZNF142, ZNF592, MECP2, AMER1, TOP1, POFUT1, FOXK1, JRK, TTC3P1, TAF1, CDC42BPA, ZNF462, RPTOR, NFIC, POLR1A, RAI1,
COG8, PLCG1, MPRIP, DMXL2, PRDM15, BDP1, AGPAT3, ZNF17, FYCO1, TEX2, ZNF252P, EPS15L1, CHD3, TBC1D16, ZNF808, GSE1, PHRF1, ATRX, HDLBP, ZNF236, GATAD2A, DCAF7, CEP250, RBM12B, IQCE,
STK4, LMLN, VPS53, METTL16, SASH1, APBA1, ASXL2, SLC9A7, TLE3, UBE3A, CABIN1, TTPAL, SLX4, RP11-438J1.1, ZFAT, HIPK2, SON, PABPC1, CHD6, RP11-497H16.5, ZNF275, GUSBP2, OSBPL5, PRKAR2A, DDX6,
HERC2, CDK5RAP2, KIF1C, ZNF106, CELF1, TNRC6B, TBC1D5, DIS3L, SIPA1L3, KDM6A, MLLT1, EIF2AK4, TBC1D9B, LARP1, DNAJC5, OR3A2, MYO5A, TULP4, WNK1, PDPK1, GTF3C1, ZNF551, SEC16A, NF2, TRAPPC9,
SAMHD1, EHMT1, ANKRD17, FAM120C, ADCY1, GBF1, YLPM1, MCM3AP, TBC1D14, TANC1, TAF4, BRD3, KIF3A, BAZ1B, SSPOP, WDFY3, MLEC, BICRAL, UBN1, PPIP5K1, SLC25A24P2, LRBA, SMCR8, AL354822.1, BCR,
RAP1GAP2, R3HDM1, ZNF609, LONP2, POM121, ARHGEF34P, GOLGA3, TBL1X, ZNF71, SIN3A, SMIM10L2A, MDC1, SPECC1L, GNL3L, ZNRF2P2, KSR2, PPDPF, TLN2, ZNF343, ZNF544, NEK6, KDM3B, BRD4, RTL10, EPN2,
ARHGEF9, DIAPH2, CTD-2192J16.20, CBX6, RP11-466H18.1, CDC42BPB, KMT2C, GREB1L, KRABD2, FAM168A, ACACA, PBRM1, FITM2, XPNPEP3, KIAA1671, GIGYF2, NUP214, DUXAP9, VPS13A, ANK3, TPPP, SREBF1, MAPK1IP1L, BRD3OS, NUDT3,
ERCC6, TCOF1, ZNF629, MVB12B, SUPT6H, CCDC88C, FARP2, WDR7, SOCS7, NTSR1, FAM86B1, ARFGEF3, PARG, SYAP1, RP11-755J8.1, GNAZ, PPARGC1B, BRI3BP, WNK3, HTT, SPTBN2, NLGN4X, ZNF543, SNX19, KIDINS220,
NONO, SHC3, CILK1, SOX12, AGAP1, MAML1, NCOR1, PABPC5, HNRNPUL2-BSCL2, CTD-2331H12.8, POM121C, CHD8, NACC2, EIF4G1, CTD-2666L21.2, PPP3CA, PPFIA2, TTC3, EVI5L, SIMC1, MAP4, BP-2189O9.2, SRCAP, RBM10, TRMT2B,
MAPT, CHD4, GPRASP2, RP11-32B5.1, FAM27D1, SHROOM2, SLC30A4, ZNF512B, EIF2S3, SPECC1L-ADORA2A, NCOA6, ARFGEF1, NUMA1, RALGAPB, OR3A1, CUL4B, WIZ, SESN3, OR1R1, FOXO3, STXBP5, CICP14, FAM182B, GPRASP3, SHROOM3,
PI4KA, CKAP5, MTRNR2L3, HERC1, SNTB2, CBY2, BIRC6, SMIM10L2B, NFIX, CEP41, STEAP2, RLIM, ZNF778, CAMSAP1, AP2A2, ZNF780B, SMC1A, IQANK1, MAGEE1, UGGT1, PPP1R9B, HERC2P3, ARIH2, BMS1, PLPPR2

Transcription factor: ZHX3 (zinc fingers and homeoboxes 3)
